Organism: Homo sapiens
Source: Enrichr library Rummagene transcription factors
Set type: gene sets mined from supplementary tables of open-access papers
Resource: https://rummagene.com/

Genes (87):
ABCA1, ARHGEF2, ARHGEF39, BACE1, BBC3, BTG2, CACNA1H, CAVIN3, CBS, CCL15, CCL20, CCL23, CCN2, CCR7, CCRL2, CD55, CD59, CDC20, CIITA, CXCL16, CXCR4, CYP27B1, DAGLA, DBI, DDR1,
DIO2, E2F1, ELF3, EPAS1, FABP5, FABP5P3, FCGRT, HIF1A, HOXC4, HSPA1A, HSPA5, ICAM1, IER5, IFIT3, IL17C, IRF7, ISG20, ITPR1, JUN, KCNH2, KLF6, LAMB3, LAMP3, LCN2, MAT2A,
MDM2, MIA, MMP2, NAIP, NRF1, OXTR, PADI1, PDE3A, PDE4D, PDF, PDGFA, PGF, PLD1, PLK1, PLK2, POU2AF1, RAG1, RIPOR3, RRM2, S100A10, SAT1, SGK1, SKP2, SLC2A1, SLC2A4,
SLC2A5, SLC39A8, SLC6A4, SOD1, SPIB, TCEAL1, TFF1, TIMP2, TLE1, TNFAIP2, TRAF1, UCHL1

Set: PMC4677459-NIHMS65392-supplement-Dataset3.xlsx-RELA-Unnamed 1 RELA
Study: PMC4677459
